Relations of Homo sapiens RFC1 in MSigDB transcription factor motif sets, through Pathway Commons

RFC1 has its expression controlled by CREB1; E2F1; FOXO4; MEIS1; RB1; TCF3; TFDP1.